ventricular septal defect
Mus musculus, Mouse Genome Informatics, Mammalian Phenotype annotations of single-gene genotypes

abnormal communications between the two lower chambers of the heart, including such defects in the perimembranous, inlet, outlet (infundibular), central muscular, marginal muscular, or apical muscular regions

Identifier: MP:0010402
Synonyms: interventricular septal defect; ventricular septum foramen; VSD
Parent terms: is a abnormal interventricular septum morphology
Child terms with annotated genes: subarterial ventricular septal defect (1); perimembraneous ventricular septal defect (106); inlet ventricular septal defect (6); muscular ventricular septal defect (94)

Genes whose perturbation gives this phenotype (216):
- Tbx1: Tbx1<tm2Bld>/Tbx1<tm2Bld> PMID:15175244; Tbx1<tm1Dsr>/Tbx1<tm1Dsr> PMID:15469978; Tbx1<tm1.1Dsr>/Tbx1<tm1.1Dsr> PMID:15469978; 3 more
- Gldc: Gldc<b2b2679Clo>/Gldc<b2b2679Clo>
- Zic3: Zic3<tm1Bca>/Y PMID:23184148; Zic3<tm1Bca>/Zic3<tm1Bca> PMID:11959836; Zic3<tm1Bca>/Y PMID:11959836; 1 more
- Vcan: Vcan<tm2Hwat>/Vcan<tm2Hwat> PMID:22692047
- Dnah11: Dnah11<b2b598Clo>/Dnah11<b2b598Clo>; Dnah11<b2b1279Clo>/Dnah11<b2b1279Clo>; Dnah11<b2b1775Clo>/Dnah11<b2b1775Clo>
- Nf1: Nf1<tm1Fcr>/Nf1<tm1Fcr> PMID:7926784
- Ntrk3: Ntrk3<tm1Par>/Ntrk3<tm1Par> PMID:9405689
- Cyp51: Cyp51<tm1.1Bfro>/Cyp51<tm1.1Bfro> PMID:21705796
- b2b2153.1Clo: b2b2153.1Clo/b2b2153.1Clo
- Arid1a: Arid1a<m1Mag>/Arid1a<m1Mag> PMID:23129809
- Ppp2r5c: Ppp2r5c<Gt(XP0444)Wtsi>/Ppp2r5c<Gt(XP0444)Wtsi> PMID:24425002
- Ddx3x: Ddx3x<tm1.2Lyou>/Ddx3x<+> PMID:27179789
- Kif7: Kif7<dda>/Kif7<dda> PMID:23650387; Kif7<b2b2254Clo>/Kif7<b2b2254Clo>
- Cfc1: Cfc1<tm1Cbm>/Cfc1<tm1Cbm> PMID:10574770; Cfc1<b2b2736.1Clo>/Cfc1<b2b2736.1Clo>
- Pax9: Pax9<tm1Rbal>/Pax9<tm1Rbal> PMID:34615475
- Pbx1: Pbx1<em1Dunw>/Pbx1<em1Dunw> PMID:31625560
- Fgf15: Fgf15<tm1Sms>/Fgf15<tm1Sms> PMID:15789410; Fgf15<tm1Sms>/Fgf15<+> PMID:15789410
- Daam1: Daam1<Gt(RRT390)Byg>/Daam1<Gt(RRT390)Byg> PMID:21177343
- Dnah5: Dnah5<hlb612>/Dnah5<hlb612> PMID:18037990
- b2b2101Clo: b2b2101Clo/b2b2101Clo
- b2b940Clo: b2b940Clo/b2b940Clo
- Cntrl: Cntrl<b2b1468.1Clo>/Cntrl<b2b1468.1Clo>; b2b1468Clo/b2b1468Clo
- Ackr3: Ackr3<tm1.1Fma>/Ackr3<tm1.1Fma> PMID:17804806
- Gdf1: Gdf1<tm1Sjl>/Gdf1<tm1Sjl> PMID:10700179
- b2b997Clo: b2b997Clo/b2b997Clo
- Bmp10: Bmp10<tm1.1(Gdf2)Minh>/Bmp10<tm1.1(Gdf2)Minh> PMID:23812757
- Foxj1 (forkhead box J1): Foxj1<tm1.1(cre/ERT2/GFP)Htg>/Foxj1<tm1.1(cre/ERT2/GFP)Htg> PMID:37158461
- b2b2966Clo: b2b2966Clo/b2b2966Clo
- Ift88: Ift88<cbbs>/Ift88<cbbs> PMID:19036983
- Gata4: Gata4<tm1Sho>/Gata4<tm1Sho> PMID:11297508; Gata4<tm1.2Wtp>/Gata4<+> PMID:17069789
- Evl: Evl<b2b2600Clo>/Evl<b2b2600Clo>
- Pds5b: Pds5b<tm1Jmi>/Pds5b<tm1Jmi> PMID:17652350
- Gpc3: Gpc3<tm1Snd>/Y PMID:19733558
- Tbx5: Tbx5<tm1.1Jse>/Tbx5<+> PMID:11572777
- Tbx3: Tbx3<tm1.1Moon>/Tbx3<tm2Moon> PMID:22203979; Tbx3<tm2.1Moon>/Tbx3<tm2.1Moon> PMID:22203979
- Kat6a (K(lysine) acetyltransferase 6A): Kat6a<tm1Avo>/Kat6a<tm1Avo> PMID:22921202; Kat6a<tm2.2Avo>/Kat6a<+> PMID:22921202
- Pogz: Pogz<em1Tnkw>/Pogz<em1Tnkw> PMID:32103003
- Tctn2 (tectonic family member 2): Tctn2<tm1.1Reit>/Tctn2<tm1.1Reit> PMID:21565611
- b2b191Clo: b2b191Clo/b2b191Clo
- Kif15: b2b1117.1Clo/b2b1117.1Clo
- Mir1a-2: Mir1a-2<tm1Dsr>/Mir1a-2<tm1Dsr> PMID:17397913
- Zswim8: Zswim8<em1Jtm>/Zswim8<em1Jtm> PMID:37553261; Zswim8<em#Dpbl>/Zswim8<em#Dpbl> PMID:37532519
- Bicra: Bicra<em1Hzhg>/Bicra<em1Hzhg> PMID:36745292; Bicra<em2Hzhg>/Bicra<em2Hzhg> PMID:36745292
- Ate1: Ate1<tm1Avar>/Ate1<tm1Avar> PMID:12098698
- Trappc10: Trappc10<b2b2416Clo>/Trappc10<b2b2416Clo>; Trappc10<b2b2613Clo>/Trappc10<b2b2613Clo>
- Ptk7: Ptk7<chz>/Ptk7<chz> PMID:20704721; Ptk7<b2b2445Clo>/Ptk7<b2b2445Clo>
- Megf8: Megf8<hlb611>/Megf8<hlb611> PMID:34486668; Megf8<hlb611>/Megf8<hlb611> PMID:18043505; Megf8<tm1.1Ddg>/Megf8<tm1.1Ddg> PMID:24052814; 1 more
- b2b246Clo: b2b246Clo/b2b246Clo
- Atp2a2: Atp2a2<tm1Fwuy>/Atp2a2<tm1Fwuy> PMID:11679415
- b2b1511.1Clo: b2b1511.1Clo/b2b1511.1Clo
- Mapk7 (mitogen-activated protein kinase 7): Mapk7<b2b2346Clo>/Mapk7<b2b2346Clo>
- Robo1: Robo1<b2b872Clo>/Robo1<b2b872Clo>
- Odad2: Odad2<b2b227.1Clo>/Odad2<b2b227.1Clo>
- Pcsk6: Pcsk6<tm1Rob>/Pcsk6<tm1Rob> PMID:10809672
- Plvap: Plvap<tm1e(EUCOMM)Hmgu>/Plvap<tm1e(EUCOMM)Hmgu> PMID:22782339
- Dock1: Dock1<tm1Jfco>/Dock1<tm1Jfco> PMID:20829512; Dock1<tm1.1Ysfk>/Dock1<tm1.1Ysfk> PMID:20829512; Dock1<b2b3190Clo>/Dock1<b2b3190Clo>
- Sptbn1: Sptbn1<tm1a(EUCOMM)Wtsi>/Sptbn1<tm1a(EUCOMM)Wtsi> PMID:24064296
- Jag1: Jag1<Ndr>/Jag1<Ndr> PMID:29162437
- Mecom: Mecom<tm2.2Aspe>/Mecom<tm2.2Aspe> PMID:24586749
- Carm1: Carm1<tm1Mtb>/Carm1<tm1Mtb> PMID:35736367; Carm1<m9Bei>/Carm1<m9Bei> PMID:35736367
- Dhrs3: Dhrs3<tm1Lex>/Dhrs3<tm1Lex> PMID:24005908
- Pax3: Pax3<Sp-2H>/Pax3<Sp-2H> PMID:9344762
- Nkx2-5: Nkx2-5<tm1.1Burg>/Nkx2-5<+> PMID:28302382
- Pigv (phosphatidylinositol glycan anchor biosynthesis, class V): Pigv<b2b2859Clo>/Pigv<b2b2859Clo>
- Dnm2: Dnm2<b2b2159Clo>/Dnm2<b2b2159Clo>
- Hey2: Hey2<tm1Gess>/Hey2<tm1Gess> PMID:12372253; Hey2<tm1Gess>/Hey2<tm1Gess> PMID:15389319; Hey2<tm1Mtc>/Hey2<tm1Mtc> PMID:16242143; 1 more
- Ptpn11: Ptpn11<tm1Bgn>/Ptpn11<tm1Bgn> PMID:15273746; Ptpn11<tm1Bgn>/Ptpn11<+> PMID:15273746; Ptpn11<tm7Bgn>/Ptpn11<tm7Bgn> PMID:19251646
- Pds5a: Pds5a<Gt(RRM243)Byg>/Pds5a<+> PMID:19412548
- Gata3 (GATA binding protein 3): Gata3<tm1Gsv>/Gata3<tm1Gsv> PMID:18955134
- Pkd2: Pkd2<tm2Som>/Pkd2<tm2Som> PMID:10615132
- Zfp366: Zfp366<b2b2834Clo>/Zfp366<b2b2834Clo>
- Mosmo: Mosmo<em1Rroh>/Mosmo<em1Rroh> PMID:34486668
- Pitx2: Pitx2<tm3.1Jfm>/Pitx2<tm3.1Jfm> PMID:12397115; Pitx2<tm3.1Jfm>/Pitx2<tm3.1Jfm> PMID:15475956; Pitx2<tm1Hmd>/Pitx2<tm1Hmd> PMID:16835440
- Ccp110 (centriolar coiled coil protein 110): Ccp110<tm1.2Asw>/Ccp110<tm1.2Asw> PMID:26965371
- b2b1297Clo: b2b1297Clo/b2b1297Clo
- Shroom3: Shroom3<Gt(ROSA53)Sor>/Shroom3<Gt(ROSA53)Sor> PMID:32511952
- Sox11: Sox11<tm1Weg>/Sox11<tm1Weg> PMID:15254231
- Pierce1: Pierce1<Gt(OST3440)Lex>/Pierce1<Gt(OST3440)Lex> PMID:27305836
- Rnf4: Rnf4<Gt(ROSABetageo)1Gel>/Rnf4<Gt(ROSABetageo)1Gel> PMID:20696907
- Pdgfra: Pdgfra<tm2Sor>/Pdgfra<tm2Sor> PMID:17568391
- Edn1: Edn1<tm1Utj>/Edn1<tm1Utj> PMID:7615798
- Mmachc: Mmachc<tm1.1(NCOM)Mfgc>/Mmachc<tm1.1(NCOM)Mfgc> PMID:32941884
- b2b508Clo: b2b508Clo/b2b508Clo
- Srsf10: Srsf10<tm1Jalm>/Srsf10<tm1Jalm> PMID:19386262
- Qrich1: Qrich1<b2b2404Clo>/Qrich1<b2b2404Clo>
- Gja5: Gja5<tm1Paul>/Gja5<+> PMID:12842919
- Ripply3: Ripply3<tm1Sjt>/Ripply3<tm1Sjt> PMID:21177346
- b2b1146Clo: b2b1146Clo/b2b1146Clo
- Otud6b: Otud6b<tm1b(EUCOMM)Wtsi>/Otud6b<tm1b(EUCOMM)Wtsi> PMID:28343629
- Dand5: Dand5<tm1Belo>/Dand5<tm1Belo> PMID:15466485
- Jmjd6: Jmjd6<tm1Gbf>/Jmjd6<tm1Gbf> PMID:15615595; Jmjd6<tm1.1Gbf>/Jmjd6<tm1.1Gbf> PMID:15615595
- Flna: Flna<Dilp2>/Y PMID:16825286; Flna<Dilp2>/Flna<+> PMID:16825286; Flna<tm1.2Caw>/Y PMID:17172441
- Sos1 (SOS Ras/Rac guanine nucleotide exchange factor 1): Sos1<tm1.2Rak>/Sos1<tm1.2Rak> PMID:21041952
- Gbe1: Gbe1<m1Yty>/Gbe1<m1Yty> PMID:21075835
- Foxp1: Foxp1<tm1Eem>/Foxp1<tm1Eem> PMID:15342473
- Cc2d2a: Cc2d2a<b2b1035Clo>/Cc2d2a<b2b1035Clo>
- Hoxa1: Hoxa1<tm3.1Mrc>/Hoxa1<tm3.1Mrc> PMID:21940751
- Cited2: Cited2<tm1Jpmb>/Cited2<tm1Jpmb> PMID:11823447; Cited2<tm1Bha>/Cited2<tm1Bha> PMID:11694877; Cited2<tm1Ycy>/Cited2<tm1Ycy> PMID:12149478; 2 more
- b2b1801.2Clo: b2b1801.2Clo/b2b1801.2Clo
- b2b2153Clo: b2b2153Clo/b2b2153Clo
- b2b2736Clo: b2b2736Clo/b2b2736Clo
- Cep290: Cep290<b2b1752Clo>/Cep290<b2b1752Clo>
- Lefty1 (left right determination factor 1): Lefty1<tm1Hmd>/Lefty1<tm1Hmd> PMID:9708731
- Nxn: Nxn<tm1Hmik>/Nxn<tm1Hmik> PMID:20970343
- Cyp2c23: b2b386Clo/b2b386Clo
- Sinhcaf: Sinhcaf<tm1.2Hmd>/Sinhcaf<tm1.2Hmd> PMID:30070635
- Dnai1: Dnai1<b2b284Clo>/Dnai1<b2b284Clo> PMID:24306492
- b2b1709Clo: b2b1709Clo/b2b1709Clo
- Sirt1: Sirt1<tm1Fwa>/Sirt1<tm1Fwa> PMID:12960381
- Pkd1: Pkd1<tm1Rsa>/Pkd1<tm1Rsa> PMID:11593033
- Pepd: Pepd<dal>/Pepd<dal> PMID:21472842
- Sox4: Sox4<tm2Cle>/Sox4<tm2Cle> PMID:8614465
- Chd4: Chd4<em1Flc>/Chd4<em1Flc> PMID:37254794
- b2b2362Clo: b2b2362Clo/b2b2362Clo
- Smarcd3: Smarcd3<tm1.2Bbr>/Smarcd3<tm1.2Bbr> PMID:29183906
- b2b383Clo: b2b383Clo/b2b383Clo
- Phc1: Phc1<tm1Os>/Phc1<tm1Os> PMID:9367423
- Tfap2a (transcription factor AP-2, alpha): Tfap2a<tm1Hsv>/Tfap2a<tm1Hsv> PMID:11744375; Tfap2a<tm1.1Hsv>/Tfap2a<tm1.1Hsv> PMID:11744375
- b2b2012Clo: b2b2012Clo/b2b2012Clo
- B9d1: B9d1<tm1a(EUCOMM)Wtsi>/B9d1<tm1a(EUCOMM)Wtsi> PMID:21763481
- Mgrn1 (mahogunin, ring finger 1): Mgrn1<md-nc>/Mgrn1<md-nc> PMID:17075880; Mgrn1<md-2J>/Mgrn1<md-2J> PMID:17075880
- b2b386.1Clo: b2b386.1Clo/b2b386.1Clo
- Ccn1: Ccn1<tm1Lfl>/Ccn1<tm1Lfl> PMID:17023674; Ccn1<tm1Lfl>/Ccn1<+> PMID:17023674
- Fbln1: Fbln1<tm1Tmpl>/Fbln1<tm1Tmpl> PMID:18538758; Fbln1<Gt(XST011)Byg>/Fbln1<Gt(XST011)Byg> PMID:18538758; Fbln1<Gt(XST011)Byg>/Fbln1<tm1Tmpl> PMID:18538758
- Kdm1a: Kdm1a<tm1.1Tche>/Kdm1a<tm1.2Tche> PMID:23637775
- Nfatc1: Nfatc1<tm1Glm>/Nfatc1<tm1Glm> PMID:9515964
- Cxcr4 (C-X-C motif chemokine receptor 4): Cxcr4<tm1Tng>/Cxcr4<tm1Tng> PMID:20829512
- b2b508.2Clo: b2b508.2Clo/b2b508.2Clo
- Sall4: Sall4<tm1Ryn>/Sall4<+> PMID:16790473; Sall4<tm2Ryn>/Sall4<+> PMID:16790473
- Tll1: Tll1<tm1Dgr>/Tll1<tm1Dgr> PMID:10331975; Tll1<b2b2476Clo>/Tll1<b2b2476Clo>
- Ncor2: Ncor2<tm1Rsd>/Ncor2<tm1Rsd> PMID:18347093
- Smarca4: Smarca4<tm1.1Pcn>/Smarca4<+> PMID:21518954; Smarca4<b2b508.1Clo>/Smarca4<b2b508.1Clo>
- Vangl2: Vangl2<Lp>/Vangl2<Lp> PMID:11440971
- Vegfa: Vegfa<tm1Pec>/Vegfa<tm1Pec> PMID:12539040; Vegfa<tm4Pec>/Vegfa<tm4Pec> PMID:12539040
- Luzp1: Luzp1<tm1Acch>/Luzp1<tm1Acch> PMID:18801334
- Zfpm2: Zfpm2<tm1Sho>/Zfpm2<tm1Sho> PMID:10892744; Zfpm2<lil>/Zfpm2<lil> PMID:16103912; Zfpm2<tm1Jml>/Zfpm2<tm1Jml> PMID:10888889; 1 more
- Mirc1: Mirc1<tm1.2Tyj>/Mirc1<tm1.2Tyj> PMID:21145505
- Daw1: Daw1<b2b1116Clo>/Daw1<b2b1116Clo>
- Fendrr: Fendrr<tm1Vlcg>/Fendrr<tm1Vlcg> PMID:24381249
- Drc1: Drc1<b2b1654Clo>/Drc1<b2b1654Clo>
- Nprl3: Nprl3<tm1.1Drhi>/Nprl3<tm1.1Drhi> PMID:22538705
- Casz1: Casz1<Gt(CJ0565)Wtsi>/Casz1<Gt(CJ0565)Wtsi> PMID:25190801
- Adam17: Adam17<tm1Imx>/Adam17<tm1Imx> PMID:15936750
- Cyp26b1 (cytochrome P450, family 26, subfamily b, polypeptide 1): Cyp26b1<em1Oncl>/Cyp26b1<em1Oncl> PMID:35364055
- Nos3: Nos3<tm1Unc>/Nos3<tm1Unc> PMID:12176963
- b2b2588Clo: b2b2588Clo/b2b2588Clo
- b2b2463Clo: b2b2463Clo/b2b2463Clo
- Cybb: Cybb<tm1Din>/? PMID:32655758
- Rfx3: Rfx3<b2b1213Clo>/Rfx3<b2b1213Clo>
- Ywhae (tyrosine 3-monooxygenase/tryptophan 5-monooxygenase activation protein, epsilon polypeptide): Ywhae<tm1Awb>/Ywhae<tm1Awb> PMID:23071090; Ywhae<tm1Awb>/Ywhae<+> PMID:23071090
- Psen1: Psen1<tm1Shs>/Psen1<tm1Shs> PMID:15254914
- Pcsk5 (proprotein convertase subtilisin/kexin type 5): Pcsk5<vcc>/Pcsk5<vcc> PMID:18519639; Pcsk5<tm2.1Prat>/Pcsk5<vcc> PMID:18519639
- Acvr2b: Acvr2b<tm1Enl>/Acvr2b<tm1Enl> PMID:9242489
- Ece1: Ece1<tm1Reh>/Ece1<tm1Reh> PMID:9449665
- b2b2187Clo: b2b2187Clo/b2b2187Clo
- Jarid2: Jarid2<Gt(ROSA)1Gel>/Jarid2<Gt(ROSA)1Gel> PMID:10807864
- Plxnd1: Plxnd1<b2b3150Clo>/Plxnd1<b2b3150Clo>; Plxnd1<em1Zho>/Plxnd1<em1Zho> PMID:34791216; Plxnd1<em1Zho>/Plxnd1<+> PMID:34791216
- Wdr11: Wdr11<Gt(Ayu21-KBW205)Imeg>/Wdr11<Gt(Ayu21-KBW205)Imeg> PMID:29263200
- gpg3: gpg3/gpg3 PMID:19235720
- Matr3: Matr3<Gt(RRR075)Byg>/Matr3<+> PMID:25574029
- Smad7: Smad7<tm1.1Shou>/Smad7<tm1.1Shou> PMID:18952608; Smad7<Gt(YHC053)Byg>/Smad7<Gt(YHC053)Byg> PMID:23011393
- Aip: Aip<tm1Bra>/Aip<tm1Bra> PMID:17916558
- Bicc1: Bicc1<tm1Bdc>/Bicc1<tm1Bdc> PMID:19666828
- Heg1: Heg1<tm1Mlkn>/Heg1<tm1Mlkn> PMID:19151727
- Slit3: Slit3<b2b2362.1Clo>/Slit3<b2b2362.1Clo>
- Nipbl: Nipbl<Gt(RRS564)Byg>/Nipbl<+> PMID:19763162
- Cxcl16: b2b498Clo/b2b498Clo
- Hic2: Hic2<Gt(RRN127)Byg>/Hic2<+> PMID:24748541
- Klf3: Klf3<m1Cmhd>/Klf3<m1Cmhd> PMID:23874215
- Jun: Jun<tm5.1(Junb)Wag>/Jun<tm5.1(Junb)Wag> PMID:11818961; Jun<tm1Wag>/Jun<tm1Wag> PMID:10352021
- Dvl2 (dishevelled segment polarity protein 2): Dvl2<tm1Awb>/Dvl2<tm1Awb> PMID:12421720
- Dctn5: Dctn5<b2b315Clo>/Dctn5<b2b315Clo>
- Del(16Dgcr2-Hira)1Rak: Del(16Dgcr2-Hira)1Rak/+ PMID:11239417
- Chd7: Chd7<Whi>/Chd7<+> PMID:16207732
- Mmp21: Mmp21<b2b873Clo>/Mmp21<b2b873Clo>
- Foxc2: Foxc2<tm1Miu>/Foxc2<tm1Miu> PMID:9409679; Foxc2<tm1.2Tsku>/Foxc2<tm1.2Tsku> PMID:22522965
- Lama5: Lama5<b2b2966.1Clo>/Lama5<b2b2966.1Clo>
- Rbpms: Rbpms<em1Eno>/Rbpms<em1Eno> PMID:35472321
- Fkbp1a: Fkbp1a<tm1Zuk>/Fkbp1a<tm1Zuk> PMID:9461216
- b2b954Clo: b2b954Clo/b2b954Clo
- Ift25: Ift25<tm1a(EUCOMM)Wtsi>/Ift25<tm1a(EUCOMM)Wtsi> PMID:22595669; Ift25<tm1b(EUCOMM)Wtsi>/Ift25<tm1b(EUCOMM)Wtsi> PMID:22595669
- Pdgfrb: Pdgfrb<b2b2903Clo>/Pdgfrb<b2b2903Clo>
- b2b1801Clo: b2b1801Clo/b2b1801Clo
- b2b827Clo: b2b827Clo/b2b827Clo
- Fes: Fes<tm2Mcs>/Fes<+> PMID:11977979
- Pnn: Pnn<tm1Sps>/Pnn<tm1Sps> PMID:17654715
- Mrtfb: Mrtfb<Gt(RRJ478)Byg>/Mrtfb<Gt(RRJ478)Byg> PMID:17183527; Mrtfb<Gt(RRJ478)Byg>/Mrtfb<Gt(RRJ478)Byg> PMID:15951419
- Ep300: Ep300<tm1Reck>/Ep300<+> PMID:14517255
- Anks6: Anks6<b2b1801.1Clo>/Anks6<b2b1801.1Clo>
- Foxc1: Foxc1<tm1Blh>/Foxc1<tm1Blh> PMID:10479458
- b2b1511Clo: b2b1511Clo/b2b1511Clo
- Pcnt: Pcnt<Gt(RRU388)Byg>/Pcnt<Gt(RRU388)Byg> PMID:25220058
- Crkl (Crk like proto-oncogene, adaptor protein): Crkl<tm1Imo>/Crkl<tm1Imo> PMID:11242111; Crkl<tm1Hkp>/Crkl<tm1Hkp> PMID:12082638
- b2b2459Clo: b2b2459Clo/b2b2459Clo
- Aldh1a2: Aldh1a2<tm1Dll>/Aldh1a2<tm1Ipc> PMID:12563036
- Zic2: Zic2<iso>/Zic2<iso> PMID:29992973
- Meis1: Meis1<tm2.1Mtor>/Meis1<tm2.1Mtor> PMID:25363539
- Myh10: Myh10<tm6(Myh9/GFP)Rsad>/Myh10<tm6(Myh9/GFP)Rsad> PMID:17519229; Myh10<b2b2437Clo>/Myh10<b2b2437Clo>; Myh10<ehc>/Myh10<ehc> PMID:29084269
- b2b972Clo: b2b972Clo/b2b972Clo
- Dnaaf4: Dnaaf4<b2b811.1Clo>/Dnaaf4<b2b811.1Clo> PMID:23872636; b2b811Clo/b2b811Clo
- b2b1117Clo: b2b1117Clo/b2b1117Clo
- Tab1: Tab1<b2b449Clo>/Tab1<b2b449Clo>
- Lrp2: Lrp2<b2b2671Clo>/Lrp2<b2b2671Clo>
- Lin28a: Lin28a<tm1.1Gqda>/Lin28a<tm1.1Gqda> PMID:23666760
- Slc7a7: Slc7a7<em1(IMPC)Bay>/Slc7a7<em1(IMPC)Bay> PMID:32504080
- Cplane1: Cplane1<b2b012Clo>/Cplane1<b2b012Clo> PMID:25877302
- Trp53bp2: Trp53bp2<tm1Xlu>/Trp53bp2<tm1Xlu> PMID:27447114; Trp53bp2<tm1Xlu>/Trp53bp2<+> PMID:27447114
- Slc39a8: Slc39a8<tm1.2Mrl>/Slc39a8<tm1.2Mrl> PMID:29337306
- Adamts6: Adamts6<b2b1879.1Clo>/Adamts6<b2b1879.1Clo>; Adamts6<b2b2029Clo>/Adamts6<b2b2029Clo>; Adamts6<b2b2228Clo>/Adamts6<b2b2228Clo>; 5 more
- Hhex: Hhex<tm1Cwb>/Hhex<tm1Cwb> PMID:15459110
- b2b2012.1Clo: b2b2012.1Clo/b2b2012.1Clo
- Baiap2: Baiap2<Gt(XG757)Byg>/Baiap2<Gt(XG757)Byg> PMID:28067313
- b2b2739Clo: b2b2739Clo/b2b2739Clo
- Glyr1: Glyr1<em1Dsr>/Glyr1<em1Dsr> PMID:35182466
- Rpl5: Rpl5<Skax23-Jus>/Rpl5<+> PMID:34464976
- b2b227Clo: b2b227Clo/b2b227Clo

Further genes annotated to more specific terms (95):
Smg9, Atp11a, Rere, Hectd1, Fgfr2, Rpgrip1l, Traf6, Nat8f5, Cxcl12, H13, b2b2696.1Clo, Ssr2, B9d2, Slit2, Tgfbr3, b2b1879Clo, Arid2, Ltap1, Ehbp1l1, Zbtb14, Fras1, Wdfy3, b2b251Clo, Ror2, Trip11,
Bmp4, b2b2696Clo, Adam19, Xirp2, Ephb4, Kctd15, Dhx35, Psph, Sufu, b2b811.2Clo, Prrc2b, Mybphl, Nr1d2, Prickle1, Rala, Ednra, Ap2b1, Bmpr2, Crebbp, Morc2a, l11Jus16, b2b2025Clo, Atg16l1, Psme4, Brd2,
Actn4, Actn2, Tpbpa, b2b145Clo, Tulp4, Cbx6, Syt1, Col4a2, Ntf3, Cert1, Capza2, Gas2l2, Otud7b, Tgfb2, Sh3pxd2a, Ccdc39, Adamts3, Smad6, Rxra, b2b842Clo, Ltbp1, Tcf7l2, Slc5a7, Adcy9, Nsd2,
Gbx2, b2b2815Clo, Npat, Cirsr, Setd5, Cfap53, b2b1200Clo, Cog6, Plagl1, vsd, Crim1, Tent5c, Xpnpep1, Cmip, Sema3c, Zmynd11, Baz1b, b2b1519Clo, Fgfrl1, Chtop
